Organism: Danio rerio
Source: Gene Ontology annotations
Aspect: biological process
Evidence codes: IMP mutant phenotype; ISS sequence or structural similarity

Genes annotated directly (5):
- agtpbp1 (ATP/GTP binding carboxypeptidase 1): involved in, ISS
- atg4da (autophagy related 4D, cysteine peptidase a): acts upstream of or within, IMP PMID:25875846
- atxn7 (ataxin 7): acts upstream of or within, IMP PMID:23226359
- lhx1a (LIM homeobox 1a): involved in, ISS
- prdm13 (PR domain containing 13): acts upstream of or within, IMP PMID:35390279

GO term: cerebellar Purkinje cell differentiation
The process in which neuroblasts acquire specialized structural and/or functional features that characterize the mature cerebellar Purkinje cell. Differentiation includes the processes involved in commitment of a neuroblast to a Purkinje cell fate. A Purkinje cell is an inhibitory GABAergic neuron found in the cerebellar cortex that projects to the deep cerebellar nuclei and brain stem.
Identifier: GO:0021702
Parent terms: is a cell differentiation in hindbrain; is a central nervous system neuron differentiation; is a GABAergic neuron differentiation; part of cerebellar Purkinje cell layer formation
